decreased size of the muscle
Xenopus laevis, Xenbase phenotype annotations

An abnormal reduction in the size of the muscle.

Identifier: XPO:0103353
Synonyms: abnormally small muscle

Genes whose perturbation gives this phenotype (2):
- fgfr1.L (fibroblast growth factor receptor 1 L homeolog): mRNA injection PMID:12533793
- fgfr1.S (fibroblast growth factor receptor 1 S homeolog): mRNA injection PMID:12533793
